# spermatogenic failure 41

Organism: Rattus norvegicus
Source: Alliance of Genome Resources disease annotations
Evidence codes: IEA electronic annotation

A spermatogenic failure characterized by oligozoospermia and multiple morphologic abnormalities of the flagella that has material basis in homozygous or compound heterozygous mutation in the CFAP70 gene on chromosome 10q22.2.

Associated genes (1):
- Cfap70 (cilia and flagella associated protein 70): implicated via orthology, IEA based on CFAP70 (Hsa)

Identifier: DOID:0111912
Synonyms: SPGF41
Parent terms: is a autosomal recessive disease; is a spermatogenic failure
